# lateral mesodermal cell differentiation

Organism: Rattus norvegicus
Source: Gene Ontology annotations
Aspect: biological process
Evidence codes: ISO sequence orthology

The process in which a relatively unspecialized cell acquires the specialized features of a lateral mesoderm cell.

Genes annotated directly (2):
- Taf10 (TATA-box binding protein associated factor 10): involved in, ISO
- Foxf1 (forkhead box F1): acts upstream of or within, ISO

Identifier: GO:0048371
Synonyms: lateral mesoderm cell differentiation; lateral plate mesoderm cell differentiation; lateral plate mesodermal cell differentiation
Parent terms: is a mesodermal cell differentiation; part of lateral mesoderm formation
